GO term: fumarylacetoacetase activity
Species: Aspergillus nidulans FGSC A4
Database: Gene Ontology annotations
Description: Catalysis of the reaction: 4-fumarylacetoacetate + H2O = acetoacetate + fumarate + H+.
Identifier: GO:0004334
Parent terms: is a hydrolase activity, acting on carbon-carbon bonds, in ketonic substances
Aspect: molecular function
Evidence codes: IBA biological aspect of ancestor; IEA electronic annotation; IMP mutant phenotype

Genes annotated directly (3):
- ANIA_01809 (uncharacterized protein): enables, IBA; IEA
- ANIA_08108 (fumarylacetoacetate hydrolase family protein): enables, IBA; IEA
- fahA (protein fahA): enables, IMP PMID:7568087; IBA; IEA
